GO term: deoxycytidine catabolic process
Species: Escherichia coli K-12
Database: Gene Ontology annotations
Description: The chemical reactions and pathways resulting in the breakdown of deoxycytidine, 2-deoxyribosylcytosine, one of the four major nucleosides of DNA.
Identifier: GO:0006217
Synonyms: deoxycytidine breakdown; deoxycytidine catabolism; deoxycytidine degradation
Parent terms: is a deoxycytidine metabolic process; is a pyrimidine deoxyribonucleoside catabolic process
Aspect: biological process
Evidence codes: IBA biological aspect of ancestor; IDA direct assay

Genes annotated directly (1):
- cdd (cytidine/deoxycytidine deaminase): acts upstream of or within, IDA PMID:6386817 | involved in, IBA
